# thyroid gland right lobe colloid-filled follicles

Organism: Mus musculus
Source: Alliance of Genome Resources curated wild-type expression
Aspect: anatomical structure

Genes expressed here (1):
- Tg (thyroglobulin): (TS26, immunohistochemistry) PMID:12815622

Identifier: EMAPA:19308
Parent terms: is a thyroid gland follicle; part of thyroid gland right lobe
